BCAS2
Homo sapiens, miEAA, NPInter mature

microRNAs (22):
- hsa-miR-100-3p
- hsa-miR-1208
- hsa-miR-1224-3p
- hsa-miR-124-3p
- hsa-miR-1272
- hsa-miR-1294
- hsa-miR-130a-3p
- hsa-miR-202-3p
- hsa-miR-21-3p
- hsa-miR-23a-3p
- hsa-miR-23b-3p
- hsa-miR-3065-3p
- hsa-miR-3131
- hsa-miR-3152-3p
- hsa-miR-409-3p
- hsa-miR-410-3p
- hsa-miR-4255
- hsa-miR-4316
- hsa-miR-511-5p
- hsa-miR-561-3p
- hsa-miR-589-3p
- hsa-miR-611
